Organism: Mus musculus
Source: miEAA, GO Annotations indirect mature

microRNAs (26):
mmu-miR-223-3p, mmu-miR-1896, mmu-miR-3113-5p, mmu-miR-3470a, mmu-miR-340-5p, mmu-miR-23a-3p, mmu-miR-1192, mmu-miR-297a-5p, mmu-miR-327, mmu-miR-3076-5p, mmu-miR-5101, mmu-miR-106b-5p, mmu-miR-106a-5p, mmu-miR-501-5p, mmu-miR-26a-5p, mmu-miR-93-5p, mmu-miR-17-5p, mmu-miR-34b-5p, mmu-miR-3064-5p, mmu-miR-3085-3p, mmu-miR-20b-5p, mmu-miR-27b-3p, mmu-miR-3087-3p, mmu-miR-24-3p, mmu-miR-20a-5p,
mmu-miR-495-3p

microRNA set: epithelial cell proliferation involved in renal tubule morphogenesis (GO:2001013)
